Organism: Escherichia coli K-12
Source: Gene Ontology annotations
Aspect: molecular function
Evidence codes: IBA biological aspect of ancestor; IEA electronic annotation; IEP expression pattern; IMP mutant phenotype

Genes annotated directly (1):
- paaK: enables, IEP PMID:9748275; IMP PMID:9748275; IEA; IBA

GO term: phenylacetate-CoA ligase activity
Catalysis of the reaction: ATP + CoA + phenylacetate = AMP + diphosphate + H+ + phenylacetyl-CoA.
Identifier: GO:0047475
Parent terms: is a CoA-ligase activity
